sodium:proton antiporter activity
Saccharomyces cerevisiae S288C, Gene Ontology annotations

Enables the transfer of a solute or solutes from one side of a membrane to the other according to the reaction: Na+(out) + H+(in) = Na+(in) + H+(out).

Identifier: GO:0015385
Synonyms: sodium/hydrogen antiporter activity; sodium:hydrogen antiporter activity; sodium:hydrogen exchange activity; sodium:hydrogen exchanger
Parent terms: is a sodium ion transmembrane transporter activity; is a metal cation:proton antiporter activity
Aspect: molecular function
Evidence codes: IBA biological aspect of ancestor; IDA direct assay; IEA electronic annotation; IMP mutant phenotype

Genes annotated directly (3):
- NHA1 (Nha1p): enables, IDA PMID:15950597; IEA; IBA
- NHX1 (bifunctional K:H/Na:H antiporter NHX1): enables, IMP PMID:10998367; IMP PMID:15635088; IEA; IBA
- VNX1 (calcium/hydrogen antiporter): enables, IMP PMID:17588950
